Organism: Mus musculus
Source: miEAA, miRTarBase mature

microRNAs (3):
mmu-miR-1952, mmu-miR-1964-5p, mmu-miR-3473c

microRNA set: Coro2a
